# siderophore-iron transmembrane transporter activity

Organism: Candida albicans SC5314
Source: Gene Ontology annotations
Aspect: molecular function
Evidence codes: IBA biological aspect of ancestor; ISS sequence or structural similarity

Enables the transfer of a solute or solutes from one side of a membrane to the other according to the reaction: siderophore-iron(out) + H+(out) = siderophore-iron(in) + H+(in).

Genes annotated directly (1):
- SIT1 (siderophore transporter): enables, ISS PMID:19055746; IBA

Identifier: GO:0015343
Synonyms: iron-siderophore transporter activity
Parent terms: is a iron chelate transmembrane transporter activity
Child terms with annotated genes: ferrichrome transmembrane transporter activity (1)
